Organism: Homo sapiens
Source: DISEASES (Jensen lab), knowledge channel; confidence from 1 to 5

Genes annotated directly: confidence 4, UniProtKB-KW (66):
ADCY3 ADIPOQ ADRB3 AFF4 AGRP ALMS1 ARL6 ASIP BBIP1 BBS1 BBS10 BBS12 BBS2 BBS4 BBS5 BBS7 BBS9 CARTPT CCDC28B CELA2A CEP19 CEP290 CFAP418 CNR1 CPE
DYRK1B EIF2S3 ENPP1 ENPP2 FTO GNAS HDAC8 IFT172 IFT27 IFT74 INPP5E KIDINS220 KIF7 LAS1L LEP LEPR LIPE LZTFL1 MAGEL2 MC4R MKKS MKS1 MRAP2 NR0B2 NTRK2
PCSK1 PNPLA3 POMC PPARG RETN SDCCAG8 SLC6A14 TMEM67 TRIM32 TTC21B TTC8 TUB UCP1 UCP3 VPS13B WDPCP

Further genes annotated to more specific terms (2):
- OCA2 (OCA2 melanosomal transmembrane protein)
- AANAT (aralkylamine N-acetyltransferase)

Term: overnutrition
A nutrition disease that is characterized by an excess of a nutritional element, such as a vitamin, mineral, carbohydrate, protein, fat, or general energy content.
Identifier: DOID:654
Synonyms: hypernutrition
Parent terms: is a nutrition disease
Child terms with annotated genes: obesity (68)
